Organism: Homo sapiens
Source: Enrichr library Rummagene transcription factors
Set type: gene sets mined from supplementary tables of open-access papers
Resource: https://rummagene.com/

Genes (285):
IFT54, OSCAR, TMED5, ACBD5, FASN, ATG2A, ALG9, PAIP1, ALDH5A1, ECSIT, MIB1, NCEH1, KIFAP3, MAP7D1, UQCRB, TNFSF12, SUPT16H, HNRNPA1, BRD4, ATG9A, HGH1, ZNF585A, BRWD1, NOP58, ZNF107,
TRIM23, ISCA1, MIDN, SLC25A24, CIC, GTF2E2, RBM34, G2E3, CYP26B1, STK11IP, BZW1, ZNF609, RIF1, TNPO1, ITPR2, AGO3, UBE2Z, TXK, NAA20, MAT2B, SMCHD1, NFIC, CDV3, NUFIP2, IQSEC1,
SLC4A2, DPP8, GOSR2, TOR2A, CYLD, PEDS1-UBE2V1, AMD1, ISY1-RAB43, UBA1, MAP3K2, ZNF629, TNFAIP8, ALMS1, TET3, ATG14, NKIRAS2, NR6A1, NUP62, ICA1L, IL6R, CLCC1, OGFOD1, HNRNPA1L2, TWF1, ZNF585B,
SLC9D1, NUP98, ARL8B, HLX, ZFP36L2, MRPS2, RRP15, ZC3H11A, DENND4B, SRCAP, SETSIP, SFT2D3, TMED4, MIMS1, ZNF208, TMEM127, ZNF99, PHF8, NARS2, DNAJC10, ACAP2, PRKAB2, MAT2A, CNEP1R1, BACH2,
DBT, EBNA1BP2, TASOR, KIAA1143, MTF1, PKM, ISY1, CDK8, NUCLEOLIN, HAT1, RHOC, FBXL18, ANP32E, FBXL3, ATXN2L, SET, MKNK2, MARK2, AGO1, MYO1F, SNX6, ATG4C, FAABTP, RNF40, ZNF703,
LY6G5B, XIAP, MGAT4A, UBE4A, RLIM, SLC29A1, ZNF91, UBXN6, SRP68, HBP1, SH3GL1, PPP1CC, SHISA5, RPL9, PAK4, DEGS1, LDHB, ST6GAL1, ACTL6A, KLHL15, SHOC2, AK3, TNFSF12-TNFSF13, MATCAP1, GTPBP2,
E4F1, CARM1, ALDH3B1, REXO1, PEDS1, ZBTB7B, PLD3, DICER1, STK25, FHIP2B, SYF2, IFNAR1, CBR1, RAB40C, BTLA, MTO1, MNT, MAP2K7, PSMA2, ZNF770, TBC1D9B, KRAS, BAG6, NIPBL, TESK1,
CCNT2, SCNM1, BNIP2, CCDC186, PLXND1, NOLC1, BIRC8, SPACDR, STX7, DCUN1D1, USP47, PTAR1, AK2, RNMT, ADD1, ZNF729, TRAT1, MRPS25, LARP1, SPCS3, RO60, DAGLB, CFL1, SUGT1, FKBP8,
HNRNPU, RAVER1, YIPF4, PDE12, TNRC18, CCNG1, VAT1, ZNF644, MFSD11, HIC2, GRAMD1A, COPS2, SLC25A36, TAB2, TIMM50, MTAP, ZNF426, PLXNB2, PPIL3, ASCC1, SFXN1, SMU1, GOLGA4, CIZ1, CPTP,
MRPL35, ZC3H18, DNTTIP2, SKI, HMGB1, ECHDC1, ZNF267, TMEM161A, ATM, KDM1A, SH3GLB1, LYRM7, NAP1L1, PDCD4, NAA35, DEDD2, ZNF446, TRRAP, SLC1A5, YIPF6, HNRNPA3, EIF4G2, HNRNPD, TBC1D15, ZC3H11B,
MINK1, HNRNPDL, POLR3A, RBM41, KMT2D, SLK, UQCC1, CEP20, CDKN1B, NCOR2, MT-CO2, PARP16, SESN2, HNRNPA1L3, KCTD21, USP35, TP53, RBL1, FAM222B, PPARGC1B, SP100, CUEDC2, PCMTD1, TRAF7, TOR1AIP2,
PAXBP1, PWP2, ZBTB24, SLC4A7, FICD, UBA2, HDGF, CEP135, GYS1, PRORP

Set: PMC6977700-aging-12-102667-s004..xlsx-Stage2-The Identified 459 Dysregulated LmiRM-CTs In Stage 2 Of MI 4-6 Days After MI Using Our Method MITF
Study: PMC6977700
